Organism: Drosophila melanogaster
Source: FlyBase phenotype annotations (phenotypic class, or the anatomical structure affected)

Genes whose perturbation gives this phenotype (1):
- Sema2a (Semaphorin 2a): Sema2a<03474> PMID:9604933; Sema2a<03021> PMID:9604933; Sema2a<ex59> PMID:9604933

Phenotype: abdominal ventral longitudinal muscle 4
